Organism: Bos taurus
Source: Gene Ontology annotations
Aspect: biological process
Evidence codes: IBA biological aspect of ancestor; IEA electronic annotation; ISS sequence or structural similarity

Genes annotated directly (2):
- GJA1 (gap junction protein alpha 1): involved in, ISS
- MYH7 (myosin heavy chain 7): involved in, IBA; IEA

Genes annotated directly: involved in, IEA (4):
- MEF2D (myocyte enhancer factor 2D)
- TCAP (titin-cap)
- BMP10 (bone morphogenetic protein 10)
- HAND2 (heart and neural crest derivatives expressed 2)

GO term: adult heart development
The process whose specific outcome is the progression of the adult heart over time, from its formation to the mature structure.
Identifier: GO:0007512
Parent terms: is a heart development
